# peripartum cardiomyopathy

Organism: Drosophila melanogaster
Source: Alliance of Genome Resources disease annotations
Evidence codes: IEA electronic annotation

A dilated cardiomyopathy that is characterized by a weakness of the heart muscle that begins sometime during the final month of pregnancy through about five months after delivery.

Associated genes (1):
- Stat92E (Signal-transducer and activator of transcription protein at 92E): implicated via orthology, IEA based on Stat3 (Mmu)

Identifier: DOID:9997
Synonyms: antepartum peripartum cardiomyopathy; postpartum peripartum cardiomyopathy
Parent terms: is a dilated cardiomyopathy
